# chondroitin sulfate proteoglycan metabolic process (GO:0050654)

Organism: Caenorhabditis elegans
Source: WormEnrichr library GO Biological Process AutoRIF
Set type: genes linked to the term through PubMed papers that mention both

Genes (12):
sqv-1, sqv-2, chst-1, lon-2, sqv-6, sqv-7, gpn-1, chhy-1, cpg-1, sqv-4, sqv-5, cpg-2
